Pathway: BIOCARTA_MCALPAIN_PATHWAY
Species: Homo sapiens
Database: MSigDB C2, Enrichment Map gene sets

Genes (13):
- ACTA1 (actin alpha 1, skeletal muscle)
- CAPNS2 (calpain small subunit 2)
- CXCR3 (C-X-C motif chemokine receptor 3)
- EGF (epidermal growth factor)
- EGFR (epidermal growth factor receptor)
- EZR (ezrin)
- HRAS (HRas proto-oncogene, GTPase)
- ITGB1 (integrin subunit beta 1)
- MYL2 (myosin light chain 2)
- PRKACG (protein kinase cAMP-activated catalytic subunit gamma)
- PRKAR1A (protein kinase cAMP-dependent type I regulatory subunit alpha)
- PRKAR1B (protein kinase cAMP-dependent type I regulatory subunit beta)
- TLN1 (talin 1)
